Ponatinib
Homo sapiens, DSigDB

Evidence: kinase inhibitor profiling, FDA panel

Targets (90):
- ABL1 (ABL proto-oncogene 1, non-receptor tyrosine kinase): 0.102881% of control activity at 1uM; -1.33102% of control activity at 1uM; IC50 0.3 nM; IC50 0.34 nM
- ABL2 (ABL proto-oncogene 2, non-receptor tyrosine kinase): 0.0970874% of control activity at 1uM; IC50 0.76 nM
- AURKB (aurora kinase B): IC50 543.0 nM
- BLK (BLK proto-oncogene, Src family tyrosine kinase): 2.92237% of control activity at 1uM; IC50 6.1 nM
- BMX (BMX non-receptor tyrosine kinase): -1.0223% of control activity at 1uM; IC50 47.2 nM
- BRAF (B-Raf proto-oncogene, serine/threonine kinase): 10.9653% of control activity at 1uM
- BTK (Bruton tyrosine kinase): 5.06035% of control activity at 1uM; IC50 849.0 nM
- CHEK2 (checkpoint kinase 2): 4.40613% of control activity at 1uM
- CLK1 (CDC like kinase 1): 5.76662% of control activity at 1uM
- CSF1R (colony stimulating factor 1 receptor): -0.593912% of control activity at 1uM; IC50 8.6 nM
- CSK (C-terminal Src kinase): -1.74632% of control activity at 1uM; IC50 12.7 nM
- DDR1 (discoidin domain receptor tyrosine kinase 1): -0.689655% of control activity at 1uM
- DDR2 (discoidin domain receptor tyrosine kinase 2): -1.41243% of control activity at 1uM; IC50 16.1 nM
- EGFR (epidermal growth factor receptor): 5.12265% of control activity at 1uM; 1.87364% of control activity at 1uM; 1.07591% of control activity at 1uM; 2.78035% of control activity at 1uM
- EPHA1 (EPH receptor A1): 2.55152% of control activity at 1uM; IC50 143.0 nM
- EPHA2 (EPH receptor A2): -1.90749% of control activity at 1uM; IC50 2.1 nM
- EPHA3 (EPH receptor A3): -1.93076% of control activity at 1uM; IC50 6.7 nM
- EPHA4 (EPH receptor A4): -1.10672% of control activity at 1uM; IC50 1.1 nM
- EPHA5 (EPH receptor A5): -1.86589% of control activity at 1uM; IC50 0.69 nM
- EPHA6 (EPH receptor A6): -3.18352% of control activity at 1uM
- EPHA7 (EPH receptor A7): -0.879297% of control activity at 1uM; IC50 8.5 nM
- EPHA8 (EPH receptor A8): -0.0541126% of control activity at 1uM; IC50 2.5 nM
- EPHB1 (EPH receptor B1): -0.17452% of control activity at 1uM; IC50 1.2 nM
- EPHB2 (EPH receptor B2): -2.0% of control activity at 1uM; IC50 0.63 nM
- EPHB3 (EPH receptor B3): -1.27877% of control activity at 1uM; IC50 1.1 nM
- EPHB4 (EPH receptor B4): -0.5689% of control activity at 1uM; IC50 10.2 nM
- ERBB2 (erb-b2 receptor tyrosine kinase 2): 12.1429% of control activity at 1uM
- ERBB4 (erb-b2 receptor tyrosine kinase 4): -0.634518% of control activity at 1uM; IC50 176.0 nM
- FER (FER tyrosine kinase): 11.1417% of control activity at 1uM; IC50 560.0 nM
- FES (FES proto-oncogene, tyrosine kinase): IC50 768.0 nM
- FGFR1 (fibroblast growth factor receptor 1): 1.53374% of control activity at 1uM; -0.935308% of control activity at 1uM; IC50 2.23 nM; IC50 7.3 nM
- FGFR2 (fibroblast growth factor receptor 2): -0.490463% of control activity at 1uM; IC50 0.45 nM; IC50 1.6 nM
- FGFR3 (fibroblast growth factor receptor 3): -0.139179% of control activity at 1uM; -0.727273% of control activity at 1uM; -1.20937% of control activity at 1uM; IC50 18.2 nM
- FGFR4 (fibroblast growth factor receptor 4): 1.30058% of control activity at 1uM; 2.35897% of control activity at 1uM; IC50 7.7 nM
- FGR (FGR proto-oncogene, Src family tyrosine kinase): -0.591279% of control activity at 1uM; IC50 0.45 nM
- FLT1 (fms related receptor tyrosine kinase 1): -0.956938% of control activity at 1uM; IC50 3.7 nM
- FLT3 (fms related receptor tyrosine kinase 3): 0.704225% of control activity at 1uM; IC50 948.0 nM; IC50 12.6 nM
- FLT4 (fms related receptor tyrosine kinase 4): -0.925926% of control activity at 1uM; IC50 2.3 nM
- FRK (fyn related Src family tyrosine kinase): 0.388727% of control activity at 1uM; IC50 1.3 nM
- FYN (FYN proto-oncogene, Src family tyrosine kinase): -0.696056% of control activity at 1uM; IC50 0.36 nM
- HCK (HCK proto-oncogene, Src family tyrosine kinase): 2.46227% of control activity at 1uM; IC50 0.11 nM
- HIPK4 (homeodomain interacting protein kinase 4): 4.48087% of control activity at 1uM
- ITK (IL2 inducible T cell kinase): 14.3805% of control activity at 1uM
- JAK1 (Janus kinase 1): 1.10294% of control activity at 1uM; IC50 32.2 nM
- JAK2 (Janus kinase 2): 7.75623% of control activity at 1uM; IC50 169.0 nM
- JAK3 (Janus kinase 3): 2.09508% of control activity at 1uM; IC50 91.1 nM
- KDR (kinase insert domain receptor): 5.51576% of control activity at 1uM; IC50 1.5 nM
- KIT (KIT proto-oncogene, receptor tyrosine kinase): -0.212766% of control activity at 1uM; 3.74813% of control activity at 1uM; 9.65251% of control activity at 1uM; 1.87713% of control activity at 1uM
- LCK (LCK proto-oncogene, Src family tyrosine kinase): -2.74277% of control activity at 1uM; IC50 0.28 nM
- LTK (leukocyte receptor tyrosine kinase): 14.9711% of control activity at 1uM
- LYN (LYN proto-oncogene, Src family tyrosine kinase): -3.40087% of control activity at 1uM; -0.133779% of control activity at 1uM; IC50 0.24 nM; IC50 0.21 nM
- MAP2K3 (mitogen-activated protein kinase kinase 3): 1.35879% of control activity at 1uM
- MAP2K6 (mitogen-activated protein kinase kinase 6): 1.92684% of control activity at 1uM
- MAP3K3 (mitogen-activated protein kinase kinase kinase 3): 12.2483% of control activity at 1uM
- MAP3K7 (mitogen-activated protein kinase kinase kinase 7): 2.90423% of control activity at 1uM
- MAP4K2 (mitogen-activated protein kinase kinase kinase kinase 2): 0.910747% of control activity at 1uM
- MAP4K4 (mitogen-activated protein kinase kinase kinase kinase 4): 7.8607% of control activity at 1uM
- MAPK11 (mitogen-activated protein kinase 11): -0.598444% of control activity at 1uM
- MAPK12 (mitogen-activated protein kinase 12): 14.3569% of control activity at 1uM
- MAPK14 (mitogen-activated protein kinase 14): -0.843437% of control activity at 1uM
- MELK (maternal embryonic leucine zipper kinase): 14.2008% of control activity at 1uM
- MERTK (MER proto-oncogene, tyrosine kinase): IC50 406.0 nM
- MKNK2 (MAPK interacting serine/threonine kinase 2): 2.50361% of control activity at 1uM
- MUSK (muscle associated receptor tyrosine kinase): -0.285171% of control activity at 1uM; IC50 694.0 nM
- NEK4 (NIMA related kinase 4): 1.8711% of control activity at 1uM
- NTRK1 (neurotrophic receptor tyrosine kinase 1): -1.08597% of control activity at 1uM; IC50 11.4 nM
- NTRK2 (neurotrophic receptor tyrosine kinase 2): 0.0% of control activity at 1uM; IC50 15.1 nM
- NTRK3 (neurotrophic receptor tyrosine kinase 3): -3.40909% of control activity at 1uM; IC50 13.2 nM
- PDGFRA (platelet derived growth factor receptor alpha): -2.53165% of control activity at 1uM; 0.86741% of control activity at 1uM; -2.73381% of control activity at 1uM; IC50 15.6 nM
- PDGFRB (platelet derived growth factor receptor beta): -2.27273% of control activity at 1uM; IC50 7.7 nM
- PRKAA2 (protein kinase AMP-activated catalytic subunit alpha 2): 11.236% of control activity at 1uM
- PRKACA (protein kinase cAMP-activated catalytic subunit alpha): IC50 613.0 nM
- PRKACG (protein kinase cAMP-activated catalytic subunit gamma): 4.11392% of control activity at 1uM
- PTK2B (protein tyrosine kinase 2 beta): 0.992204% of control activity at 1uM; IC50 35.1 nM
- PTK6 (protein tyrosine kinase 6): 2.73859% of control activity at 1uM; IC50 50.6 nM
- RAF1 (Raf-1 proto-oncogene, serine/threonine kinase): 3.66333% of control activity at 1uM
- RET (ret proto-oncogene): -1.69779% of control activity at 1uM; -2.45902% of control activity at 1uM; -1.91138% of control activity at 1uM; -1.91546% of control activity at 1uM
- RPS6KB1 (ribosomal protein S6 kinase B1): -1.48699% of control activity at 1uM
- SIK1 (salt inducible kinase 1): 3.59551% of control activity at 1uM
- SLK (STE20 like kinase): 4.58669% of control activity at 1uM
- SRC (SRC proto-oncogene, non-receptor tyrosine kinase): -2.20667% of control activity at 1uM; IC50 5.4 nM
- SRMS (src-related kinase lacking C-terminal regulatory tyrosine and N-terminal myristylation sites): -1.81543% of control activity at 1uM
- STK10 (serine/threonine kinase 10): -0.896191% of control activity at 1uM
- TEK (TEK receptor tyrosine kinase): -0.935308% of control activity at 1uM; IC50 14.3 nM
- TNIK (TRAF2 and NCK interacting kinase): 3.78583% of control activity at 1uM
- TNK1 (tyrosine kinase non receptor 1): 0.479616% of control activity at 1uM
- TNK2 (tyrosine kinase non receptor 2): 1.35458% of control activity at 1uM
- TXK (TXK tyrosine kinase): 2.4777% of control activity at 1uM
- TYK2 (tyrosine kinase 2): IC50 177.0 nM
- YES1 (YES proto-oncogene 1, Src family tyrosine kinase): 3.66647% of control activity at 1uM; -1.02041% of control activity at 1uM; IC50 0.89 nM
